Favorable response of weakness to acetylcholine esterase inhibitors
Homo sapiens, Human Phenotype Ontology gene annotations

Improvement of muscle strength in response to administration of an acetylcholine esterase inhibitor.

Identifier: HP:0030202
Synonyms: Favourable response of weakness to acetylcholine esterase inhibitors
Parent terms: is a Response to drugs acting on neuromuscular transmission

Genes with this phenotype in their diseases (5):
- ALG2 (ALG2 alpha-1,3/1,6-mannosyltransferase): Congenital myasthenic syndrome with glycosylation defect (ORPHA:353327, frequent)
- ALG14 (ALG14 UDP-N-acetylglucosaminyltransferase subunit): Congenital myasthenic syndrome with glycosylation defect (ORPHA:353327, frequent)
- GFPT1 (glutamine--fructose-6-phosphate transaminase 1): Congenital myasthenic syndrome with glycosylation defect (ORPHA:353327, frequent)
- DPAGT1 (dolichyl-phosphate N-acetylglucosaminephosphotransferase 1): Congenital myasthenic syndrome with glycosylation defect (ORPHA:353327, frequent)
- GMPPB (GDP-mannose pyrophosphorylase B): Congenital myasthenic syndrome with glycosylation defect (ORPHA:353327, frequent)
